Organism: Homo sapiens
Source: Enrichr library PFOCR Pathways 2023
Set type: genes read from a pathway figure of a published paper
Resource: https://pfocr.wikipathways.org/

Genes (18):
- IRAK4 (interleukin 1 receptor associated kinase 4)
- IRF3 (interferon regulatory factor 3)
- IRF7 (interferon regulatory factor 7)
- MYD88 (MYD88 innate immune signal transduction adaptor)
- TAB2 (TGF-beta activated kinase 1 (MAP3K7) binding protein 2)
- TBK1 (TANK binding kinase 1)
- TIRAP (TIR domain containing adaptor protein)
- TLR2 (toll like receptor 2)
- TLR3 (toll like receptor 3)
- TLR4 (toll like receptor 4)
- TLR5 (toll like receptor 5)
- TLR6 (toll like receptor 6)
- TLR7 (toll like receptor 7)
- TLR8 (toll like receptor 8)
- TLR9 (toll like receptor 9)
- TOLLIP (toll interacting protein)
- TRAF3 (TNF receptor associated factor 3)
- TRAF6 (TNF receptor associated factor 6)

Gene list: PMC3517549 F1
Study: PMC3517549
